embryonic retina morphogenesis in camera-type eye
Xenopus laevis, Gene Ontology annotations

The process in which the anatomical structure of the retina is generated and organized in a camera-type eye during the embryonic life stage.

Identifier: GO:0060059
Parent terms: is a embryonic morphogenesis; part of retina morphogenesis in camera-type eye
Aspect: biological process
Evidence codes: IMP mutant phenotype; ISS sequence or structural similarity

Genes annotated directly (2):
- ctnnb1.S (catenin beta 1 S homeolog): acts upstream of or within, IMP PMID:16854977
- lhx1.L (LIM homeobox 1 L homeolog): acts upstream of or within, ISS
